Organism: Drosophila melanogaster
Source: FlyEnrichr library GO Molecular Function 2018
Set type: genes annotated to a Gene Ontology molecular function

Genes (13):
- alphaSnap (alpha Soluble NSF attachment protein)
- barr (barren)
- CG11703 (uncharacterized protein)
- CG32727 (uncharacterized protein)
- CG33310 (uncharacterized protein)
- CG5250 (uncharacterized protein)
- CG7394 (uncharacterized protein)
- CG8531 (uncharacterized protein)
- mrn (marionette)
- nrv1 (nervana 1)
- nrv2 (nervana 2)
- nrv3 (nervana 3)
- Vta1 (Vesicle trafficking 1)

Set: ATPase activator activity (GO:0001671)
